Compound: Lumiracoxib
Species: Homo sapiens
Database: DSigDB
Evidence: PubChem bioassay activity

Targets (1):
- PPARG (peroxisome proliferator activated receptor gamma): Ratio Potency (uM) 2.39145 uM
